freeze-thaw resistance: decreased
Saccharomyces cerevisiae S288C, Saccharomyces Genome Database phenotype annotations

The level of resistance to one or more cycles of freezing and thawing.

Genes whose perturbation gives this phenotype (82):
- SHP1 (protein phosphatase regulator SHP1): null, homozygous diploid, systematic mutation set, frozen at -25 deg C for 5 days, then thawed at 30 deg C for  PMID:16989656
- YGL218W: null, homozygous diploid, systematic mutation set, frozen at -25 deg C for 5 days, then thawed at 30 deg C for  PMID:16989656
- SNF5 (Snf5p): null, homozygous diploid, systematic mutation set, frozen at -25 deg C for 5 days, then thawed at 30 deg C for  PMID:16989656
- FMO1 (N,N-dimethylaniline monooxygenase): null, classical genetics PMID:23124761
- VMA7 (H(+)-transporting V1 sector ATPase subunit F): null, homozygous diploid, systematic mutation set, frozen at -25 deg C for 5 days, then thawed at 30 deg C for  PMID:16989656
- MNN10 (alpha-1,6-mannosyltransferase): null, homozygous diploid, systematic mutation set, frozen at -25 deg C for 5 days, then thawed at 30 deg C for  PMID:16989656
- VPH2 (Vph2p): null, homozygous diploid, systematic mutation set, frozen at -25 deg C for 5 days, then thawed at 30 deg C for  PMID:16989656
- PMR1 (Ca(2+)/Mn(2+)-transporting P-type ATPase PMR1): null, homozygous diploid, systematic mutation set, frozen at -25 deg C for 5 days, then thawed at 30 deg C for  PMID:16989656
- ANP1 (Anp1p): null, homozygous diploid, systematic mutation set, frozen at -25 deg C for 5 days, then thawed at 30 deg C for  PMID:16989656
- DIA2 (DNA-binding SCF ubiquitin ligase subunit DIA2): null, homozygous diploid, systematic mutation set, frozen at -25 deg C for 5 days, then thawed at 30 deg C for  PMID:16989656
- BUD19 (Dubious open reading frame; unlikely to encode a functional protein, based on available experimental and comparative sequence data; not conserved in closely related Saccharomyces species; 88% of ORF overlaps the verified gene RPL39; diploid mutant displays a weak budding pattern phenotype in a systematic assay): null, homozygous diploid, systematic mutation set, frozen at -25 deg C for 5 days, then thawed at 30 deg C for  PMID:16989656
- PHO2 (Pho2p): null, homozygous diploid, systematic mutation set, frozen at -25 deg C for 5 days, then thawed at 30 deg C for  PMID:16989656
- SEC66 (Sec63 complex subunit SEC66): null, homozygous diploid, systematic mutation set, frozen at -25 deg C for 5 days, then thawed at 30 deg C for  PMID:16989656
- RPS29B (40S ribosomal protein uS14 RPS29B): null, homozygous diploid, systematic mutation set, frozen at -25 deg C for 5 days, then thawed at 30 deg C for  PMID:16989656
- VMA2 (H(+)-transporting V1 sector ATPase subunit B): null, homozygous diploid, systematic mutation set, frozen at -25 deg C for 5 days, then thawed at 30 deg C for  PMID:16989656
- ERG24 (delta(14)-sterol reductase): null, homozygous diploid, systematic mutation set, frozen at -25 deg C for 5 days, then thawed at 30 deg C for  PMID:16989656
- AIM4 (Aim4p): null, homozygous diploid, systematic mutation set, frozen at -25 deg C for 5 days, then thawed at 30 deg C for  PMID:16989656
- RPL35A (60S ribosomal protein uL29 RPL35A): null, homozygous diploid, systematic mutation set, frozen at -25 deg C for 5 days, then thawed at 30 deg C for  PMID:16989656
- GAS1 (1,3-beta-glucanosyltransferase GAS1): null, homozygous diploid, systematic mutation set, frozen at -25 deg C for 5 days, then thawed at 30 deg C for  PMID:16989656
- YGR160W: null, homozygous diploid, systematic mutation set, frozen at -25 deg C for 5 days, then thawed at 30 deg C for  PMID:16989656
- HMO1 (Hmo1p): null, homozygous diploid, systematic mutation set, frozen at -25 deg C for 5 days, then thawed at 30 deg C for  PMID:16989656
- VMA8 (H(+)-transporting V1 sector ATPase subunit D): null, homozygous diploid, systematic mutation set, frozen at -25 deg C for 5 days, then thawed at 30 deg C for  PMID:16989656
- ATP12 (ATP synthase complex assembly protein ATP12): null, classical genetics PMID:23124761
- NSR1 (Nsr1p): null, homozygous diploid, systematic mutation set, frozen at -25 deg C for 5 days, then thawed at 30 deg C for  PMID:16989656
- SWF1 (palmitoyltransferase SWF1): null, homozygous diploid, systematic mutation set, frozen at -25 deg C for 5 days, then thawed at 30 deg C for  PMID:16989656
- VMA4 (H(+)-transporting V1 sector ATPase subunit E): null, homozygous diploid, systematic mutation set, frozen at -25 deg C for 5 days, then thawed at 30 deg C for  PMID:16989656
- CPR7 (peptidylprolyl isomerase CPR7): null, classical genetics PMID:23124761
- MSN2 (stress-responsive transcriptional activator MSN2): null, homozygous diploid, decreased freeze-thaw tolerance in industrial baker's yeast PMID:22451415
- HSP82 (Hsp90 family chaperone HSP82): null, classical genetics PMID:23124761
- RPL27A (60S ribosomal protein eL27 RPL27A): null, homozygous diploid, systematic mutation set, frozen at -25 deg C for 5 days, then thawed at 30 deg C for  PMID:16989656
- CPR3 (peptidylprolyl isomerase CPR3): null, classical genetics PMID:23124761
- HSC82 (Hsp90 family chaperone HSC82): null, classical genetics PMID:23124761
- SNF1 (AMP-activated serine/threonine-protein kinase catalytic subunit SNF1): null, homozygous diploid, systematic mutation set, frozen at -25 deg C for 5 days, then thawed at 30 deg C for  PMID:16989656
- MCX1 (Mcx1p): null, classical genetics PMID:23124761
- PRO1 (glutamate 5-kinase): null, homozygous diploid, systematic mutation set, frozen at -25 deg C for 5 days, then thawed at 30 deg C for  PMID:16989656; null, classical genetics, frozen at -20 deg C for 1 day PMID:19734662
- VMA11 (H(+)-transporting V0 sector ATPase subunit c'): null, homozygous diploid, systematic mutation set, frozen at -25 deg C for 5 days, then thawed at 30 deg C for  PMID:16989656
- ATG1 (serine/threonine protein kinase ATG1): null, classical genetics, frozen at -20 deg C for 8 days, then thawed in YEPD, increased sensitivity to freeze-thaw stress when frozen at -20 and then thawed and assayed for cell  PMID:40226511
- GRR1 (SCF ubiquitin ligase complex subunit GRR1): null, homozygous diploid, systematic mutation set, frozen at -25 deg C for 5 days, then thawed at 30 deg C for  PMID:16989656
- MRPL20 (mitochondrial 54S ribosomal protein mL58 MRPL20): null, homozygous diploid, systematic mutation set, frozen at -25 deg C for 5 days, then thawed at 30 deg C for  PMID:16989656
- SPT20 (Spt20p): null, homozygous diploid, systematic mutation set, frozen at -25 deg C for 5 days, then thawed at 30 deg C for  PMID:16989656
- ALF1 (Alf1p): null, classical genetics PMID:23124761
- MNN11 (alpha-1,6-mannosyltransferase): null, homozygous diploid, systematic mutation set, frozen at -25 deg C for 5 days, then thawed at 30 deg C for  PMID:16989656
- VPH1 (H(+)-transporting V0 sector ATPase subunit a): null, homozygous diploid, systematic mutation set, frozen at -25 deg C for 5 days, then thawed at 30 deg C for  PMID:16989656
- YOR331C: null, homozygous diploid, systematic mutation set, frozen at -25 deg C for 5 days, then thawed at 30 deg C for  PMID:16989656
- VMA3 (H(+)-transporting V0 sector ATPase subunit c): null, homozygous diploid, systematic mutation set, frozen at -25 deg C for 5 days, then thawed at 30 deg C for  PMID:16989656
- ATP11 (Atp11p): null, classical genetics PMID:23124761
- RPL39 (60S ribosomal protein eL39 RPL39): null, homozygous diploid, systematic mutation set, frozen at -25 deg C for 5 days, then thawed at 30 deg C for  PMID:16989656
- EOS1 (Eos1p): null, homozygous diploid, systematic mutation set, frozen at -25 deg C for 5 days, then thawed at 30 deg C for  PMID:16989656
- LOC1 (Loc1p): null, homozygous diploid, systematic mutation set, frozen at -25 deg C for 5 days, then thawed at 30 deg C for  PMID:16989656
- YCL007C: null, homozygous diploid, systematic mutation set, frozen at -25 deg C for 5 days, then thawed at 30 deg C for  PMID:16989656
- FPR2 (peptidylprolyl isomerase family protein FPR2): null, classical genetics PMID:23124761
- VAC7 (Vac7p): null, homozygous diploid, systematic mutation set, frozen at -25 deg C for 5 days, then thawed at 30 deg C for  PMID:16989656
- SSQ1 (Hsp70 family ATPase SSQ1): null, classical genetics PMID:23124761
- BRE1 (E3 ubiquitin-protein ligase BRE1): null, homozygous diploid, systematic mutation set, frozen at -25 deg C for 5 days, then thawed at 30 deg C for  PMID:16989656
- PUT2 (1-pyrroline-5-carboxylate dehydrogenase): null, classical genetics, 0.1% arginine = carbon source PMID:16233323
- MRPL32 (mitochondrial 54S ribosomal protein bL32m MRPL32): null, homozygous diploid, systematic mutation set, frozen at -25 deg C for 5 days, then thawed at 30 deg C for  PMID:16989656
- VPS45 (Vps45p): null, homozygous diploid, systematic mutation set, frozen at -25 deg C for 5 days, then thawed at 30 deg C for  PMID:16989656
- SCJ1 (Scj1p): null, classical genetics PMID:23124761
- RPB4 (DNA-directed RNA polymerase II subunit RPB4): null, homozygous diploid, systematic mutation set, frozen at -25 deg C for 5 days, then thawed at 30 deg C for  PMID:16989656
- YCP4 (flavodoxin-like fold family protein): overexpression, classical genetics, frozen at -20 deg C for 7 days, then thawed at 0 deg C for 4, reduced growth relative to wt after a 7 day freeze-thaw cycle PMID:35124760
- SSE1 (adenyl-nucleotide exchange factor SSE1): null, homozygous diploid, systematic mutation set, frozen at -25 deg C for 5 days, then thawed at 30 deg C for  PMID:16989656; null, classical genetics PMID:23124761
- AKR1 (palmitoyltransferase AKR1): null, homozygous diploid, systematic mutation set, frozen at -25 deg C for 5 days, then thawed at 30 deg C for  PMID:16989656
- ATG5 (Atg5p): null, classical genetics, frozen at -20 deg C for 8 days, then thawed in YEPD, increased sensitivity to freeze-thaw stress when frozen at -20 and then thawed and assayed for cell  PMID:40226511
- ZUO1 (zuotin): null, classical genetics PMID:23124761
- SYM1 (ethanol metabolism protein): null, classical genetics PMID:23124761
- RPB9 (DNA-directed RNA polymerase II core subunit RPB9): null, homozygous diploid, systematic mutation set, frozen at -25 deg C for 5 days, then thawed at 30 deg C for  PMID:16989656
- PHB2 (prohibitin subunit PHB2): null, classical genetics PMID:23124761
- RSM19 (mitochondrial 37S ribosomal protein uS19m RSM19): null, homozygous diploid, systematic mutation set, frozen at -25 deg C for 5 days, then thawed at 30 deg C for  PMID:16989656
- POG1 (Pog1p): overexpression, homozygous diploid PMID:23800735
- MTQ2 (S-adenosylmethionine-dependent methyltransferase): null, homozygous diploid, systematic mutation set, frozen at -25 deg C for 5 days, then thawed at 30 deg C for  PMID:16989656
- CPR1 (peptidylprolyl isomerase CPR1): null, classical genetics PMID:23124761
- FAB1 (1-phosphatidylinositol-3-phosphate 5-kinase): null, homozygous diploid, systematic mutation set, frozen at -25 deg C for 5 days, then thawed at 30 deg C for  PMID:16989656
- ACL4 (Acl4p): null, homozygous diploid, systematic mutation set, frozen at -25 deg C for 5 days, then thawed at 30 deg C for  PMID:16989656
- VMA1 (H(+)-transporting V1 sector ATPase subunit A): null, homozygous diploid, systematic mutation set, frozen at -25 deg C for 5 days, then thawed at 30 deg C for  PMID:16989656
- CKB2 (casein kinase 2 regulatory subunit CKB2): null, homozygous diploid, systematic mutation set, frozen at -25 deg C for 5 days, then thawed at 30 deg C for  PMID:16989656
- SSB1 (Hsp70 family ATPase SSB1): null, classical genetics PMID:23124761
- CTF4 (chromatin-binding protein CTF4): null, homozygous diploid, systematic mutation set, frozen at -25 deg C for 5 days, then thawed at 30 deg C for  PMID:16989656
- PHB1 (prohibitin subunit PHB1): null, classical genetics PMID:23124761
- DEG1 (pseudouridine synthase DEG1): null, homozygous diploid, systematic mutation set, frozen at -25 deg C for 5 days, then thawed at 30 deg C for  PMID:16989656
- SPT21 (Spt21p): null, homozygous diploid, systematic mutation set, frozen at -25 deg C for 5 days, then thawed at 30 deg C for  PMID:16989656
- VMA13 (H(+)-transporting V1 sector ATPase subunit H): null, homozygous diploid, systematic mutation set, frozen at -25 deg C for 5 days, then thawed at 30 deg C for  PMID:16989656
- VMA21 (Vma21p): null, homozygous diploid, systematic mutation set, frozen at -25 deg C for 5 days, then thawed at 30 deg C for  PMID:16989656
